# hsa-miR-4463

Organism: Homo sapiens
Source: Harmonizome dataset TargetScan Predicted Nonconserved microRNA Targets
Set type: microRNA
Association: target gene-microRNA associations predicted using nonconserved miRNA seed sequences
Measurement: association by computational motif search

Genes (382):
OLFML1, SLC9A4, SLC28A1, OAS2, SCML1, FGF5, CCDC86, LRRC37A3, TRIM4, PDGFRL, ENPP1, ADIPOQ, XKR9, COL16A1, SFXN2, DNAJC10, CPT1A, TCAF2, DTX3L, KLRD1, EBPL, CCDC97, WFDC11, RPE, KRTAP2-2,
GLIPR1L2, CEACAM6, ASXL2, TAF5L, AGO2, SPC25, ZNF667, TMEM140, FKBP14, TMEM74, INF2, GABRB1, TMEM203, RPP14, KATNAL1, PGM3, GSDMC, DDX41, ZMYM2, IRF7, SLC60A1, INSYN2A, TSPAN1, UTP23, WNT6,
PUDP, SAXO2, GDPD2, CCDC83, ATP1A4, DUOX1, LYSMD4, SCML2, SULT1C2, FBXL5, LOXL2, PDE8B, SLC35B1, ZNF696, BCR, ANPEP, ADNP, AVPI1, ASAP2, RFX5, KMT5B, KDM7A, GSDMD, ZDHHC12, GAN,
RELT, TNFSF13B, UNC13B, MARCHF10, POLR2D, PGC, TACR3, KRT38, LRRC59, LOC200726, ZNF326, CSRNP2, PHOSPHO1, DCAF17, PKLR, CDC6, KRR1, DSCAML1, MME, ZNF473, CLDN2, EXOC6, APLF, UBQLN3, ZSCAN22,
MYO3B, TP53I11, NCBP1, ZFAND6, MTDH, MRPL57, TSPAN31, ERO1B, PYROXD1, OPHN1, DUSP11, PSMD9, ZNF714, COL24A1, RIPK4, CAPN6, UBR2, PRKAR1A, ITGAM, NAGS, DBT, CFLAR, ANKRD22, DCANP1, PNMA2,
SLC38A4, RPP38-DT, DDX21, CYP2F1, IL17RD, GLS, FEM1C, KCNAB1, CEP162, PDCL, MAN1A2, STRA6, SLAIN2, SOS2, RPIA, PPID, TMPO, NUDT4, STAC2, BEX1, IL36G, C16orf54, TLR2, TFE3, SYNM,
ATP8B4, ADSS2, GOPC, DCDC2, HEATR1, CHIA, ZFYVE28, SMIM43, NOL12, FAM168A, SATB1, CDCA7, IFIT2, CALU, CCDC178, DIRC1, KHDRBS3, CLIC5, NALF1, MCPH1, NKRF, MRPL35, EDEM1, BAG5, AGGF1,
SERPINB13, VEZT, SLC6A16, MDFIC, CLNS1A, APP, INIP, CD164L2, RUSF1, NPL, CSPG4, IGSF21, WARS2, BNC1, ZNF688, USP1, PRPF18, MEN1, ZDHHC21, MROH8, IL5RA, MASP2, ZNF555, EAF1, CXCL11,
RPA1, TOR1A, DTNA, ASIC4, RETREG3, RBM17, MTURN, SLC39A14, ANKRD44, AHCTF1, GSDMB, AGTR2, GSTCD, AK4, FILIP1L, LRCH3, LYPLA1, TMEM164, CD8A, SNRNP200, GSTA4, TYSND1, EPHA4, MTRNR2L3, GPAT3,
SIK2, DDB1, CCDC60, N4BP2L1, DDX55, MIEF1, RAB30, NRG4, PDLIM4, SLAMF6, SIRAL2, BLOC1S2, TAF1D, RDH16, ZNF549, ITPRIP, ZNF419, ATP10B, OMG, THEMIS, TTC39A, SLC9B2, ZNF684, MAGED2, PDE7A,
BTG2, LEMD3, E2F2, FRAS1, REG1A, TP53INP2, BAZ1B, BRCC3, SLC4A9, JADE2, OTX1, FAM25A, ALDH1A2, TMED5, RCSD1, TBX6, TLR5, VAMP7, CMIP, STRIP2, BNC2, EMB, PRR23B, BTBD10, FCRLA,
LYRM2, ZNF251, TMEM9, RNF152, TMEM260, SLC10A1, EXOC3L4, SCYL3, ADPRH, AMN1, METTL14, ATP8A1, PITPNB, ATXN10, ZFY, CAV1, CHST14, SLC28A3, H2BC18, IVD, FSTL1, KIRREL1, ADAR, TXNRD1, NEXMIF,
IL20, NFYA, GLIPR2, FAM25BP, EFCC1, VSTM2L, PIK3R1, SSR1, PLEKHB1, RRAGA, PLEC, FAM25G, KCNQ3, FAM25C, MMRN2, WDR31, MCCC2, ALG9, FMO2, BEX5, CFTR, MGAT4A, PCMTD2, MCUR1, SRGAP2,
NSFL1C, LRRN1, ZNF22-AS1, B4GALT1, MAST3, RAB3B, DOK6, GFI1B, WEE1, BTN1A1, NCOA2, SLC30A7, CD40, HERC6, H2BW1, DCDC1, EPM2AIP1, SPATA46, XCL1, SMIM17, CCT5, CELF1, RALGAPA2, CXCL5, PKNOX1,
MAPK13, POLR1E, ATP6V1B2, UQCRH, CARD16, TGM5, ERAL1, TAPT1, PLPBP, TXNL4B, BABAM2, SELENOV, DDX43, PAPOLG, SMPD1, RDH11, RNASE13, CCDC141, BDH1, COMMD10, VCP, PRR27, AKR7A2, TRIM62, ACE2,
MBD4, LIG3, DGKD, G3BP1, IQCK, GFM2, PDE1C

Link: http://www.targetscan.org/cgi-bin/targetscan/vert_70/targetscan.cgi?mirg=hsa-miR-4463
